Organism: Danio rerio
Source: Gene Ontology annotations
Aspect: molecular function
Evidence codes: IEA electronic annotation

Genes annotated directly (2):
- abhd10b (abhydrolase domain containing 10, depalmitoylase b): enables, IEA
- abhd10a (abhydrolase domain containing 10, depalmitoylase a): enables, IEA

GO term: mycophenolic acid acyl-glucuronide esterase activity
Catalysis of the reaction: mycophenolic acid O-acyl-glucuronide(1-) + H2O = mycophenolate + H+ + D-glucopyranuronate.
Identifier: GO:0102390
Parent terms: is a carboxylic ester hydrolase activity
